Gene list: CDC40
Species: Homo sapiens
Database: Enrichr library BioPlex 2017
Set type: proteins that physically interact with the named protein or belong to its complex
Resource: http://bioplex.hms.harvard.edu/

Genes (23):
CCT7, CD44, DHX8, ELAVL2, ILF2, KIAA1143, LUC7L2, NKAPD1, PFDN2, PNN, PRPF19, RALYL, SNIP1, SNRPA1, SNRPE, SNRPF, SNRPG, SNRPN, SYF2, TSSC4, USB1, WDR83, ZC3H18
